# hsa-miR-519c-5p

Organism: Homo sapiens
Source: DIANA-TarBase v9

Targets supported by HITS-CLIP (3):
ARPC5, PSMB3, SLC22A7
